Organism: Homo sapiens
Source: Harmonizome
Statements describing functions of genes distilled from biomedical publications

## t2354a
Genes: ALOX5AP, MTHFR, NOTCH3

## encapsulating
Genes: COL1A1, LEP, PDPN, RBP4, VTN

## mirn124
Genes: MIR124-1, MIR124-2, MIR124-3, PPP1R13L, RGS4

## pegvisomant
Genes: ADH1B, ADH1C, GHR, UGT1A1

## tti1
TELO2 interacting protein 1.  (NCBI Entrez Gene Database, 9675)
Genes: ATM, ATR, MTOR, TELO2, TTI1, TTI2

## mir15a16
Genes: ERBB2, MIR15A, MIR16-1, MIR34A, MYB

## kidd
Genes: KEL, SLC14A1

## py211h
Genes: FZD4, HPSE2, LRP5

## rhobtb3
Rho-related BTB domain containing 3. RHOBTB3 is a member of the evolutionarily conserved RHOBTB subfamily of Rho GTPases. For background information on RHOBTBs, see RHOBTB1 (MIM 607351).[supplied by OMIM, Apr 2004] (NCBI Entrez Gene Database, 22836)
Genes: CCNE1, HTR7, RHOBTB3

## nitrosamine
N-Nitroso amines, compounds of the structure R2NNO. Compounds RNHNO are not ordinarily isolable, but they, too, are nitrosamines. The name is a contraction of N-nitrosoamine and, as such, does not require the N locant. (Chemical Entities of Biological Interest Ontology, CHEBI_35803)
Genes: CAPN1, CAPN2, CYP2A6, CYP2A7, CYP2E1, SLURP1

## p53bax
Genes: BAX, PYCARD, TP53

## lanthionine
An alanine derivative in which two alanine residues are linked on their beta-carbons by a thioether linkage. (Chemical Entities of Biological Interest Ontology, CHEBI_25013)
Genes: CBS, CTH, LANCL1, LANCL2

## p311
Genes: EIF3B, EIF6, HYI, NREP, TGFB1

## mirna15
Genes: ADORA2A, MIR15A, MIR16-1, MIR214

## cn2
Genes: CCND1, CNDP2

## albendazole
Genes: CYP2C19, CYP2J2, HIF1A

## pa28
A multisubunit complex that activates the hydrolysis of small nonubiquitinated peptides by binding to the proteasome core complex. (Gene Ontology, GO_0008537)
Genes: PSME1, PSME2, PSME3, TBXA2R

## s331
Genes: CHEK1, FANCD2

## he2
Genes: DLAT, ERBB2, PDHB, SPAG11B

## delipidation
Genes: ATG4B, MAP1LC3A

## blepharospasm
A focal dystonia that is characterized by the involuntary, forcible contraction of the muscles controlling eye blinks. (Human Disease Ontology, DOID_529)
Genes: THAP1, TOR1A

## hydroxylysine
Genes: PLOD3, UCP2

## vipoma
Genes: CXCR4, MSH2

## pis
Genes: ABCB1, NFKBIA, SERPINA1

## pneumonic
Genes: SERPINA1, SLPI

## microphthalmos
Genes: MFRP, PRSS56

## pallidus
Genes: GABRA1, PRKN, PINK1, TOR1A

## scfa
Genes: FFAR2, FFAR3

## butyric
Genes: CCL15, CXCL8, FOS, PRKCD

## s899
Genes: CASR, KCNMA1


Collection: GeneRIF Biological Term Annotations
